Organism: Macaca mulatta
Source: Gene Ontology annotations
Aspect: molecular function
Evidence codes: IBA biological aspect of ancestor; IEA electronic annotation

Genes annotated directly (2):
- AGXT2 (alanine--glyoxylate aminotransferase 2): enables, IBA; IEA
- AGXT (alanine--glyoxylate aminotransferase): enables, IBA; IEA

GO term: L-alanine:glyoxylate transaminase activity
Catalysis of the reaction: L-alanine + glyoxylate = pyruvate + glycine.
Identifier: GO:0008453
Synonyms: alanine-glyoxylate aminotransferase activity; alanine-glyoxylate transaminase activity
Parent terms: is a L-alanine:oxo-acid transaminase activity
